Set: multiform (lateral) division of MD
Species: Homo sapiens
Database: Harmonizome dataset Allen Brain Atlas Prenatal Human Brain Tissue Gene Expression Profiles
Set type: tissue
Association: gene-tissue associations by differential expression of gene across tissues
Measurement: gene expression by microarray

High expression (1641):
PP12613, KIAA0232, WDSUB1, PKP4, LEF1, NEK7, MFF, LY6G6E, HDHD2, C3orf70, LRRFIP2, PRKAR1B, SMIM43, AP3S1, POTEJ, FCAR, LRRTM3, CIBAR1, DOK4, OPRK1, PPFIA3, RNF220, NRXN1, DHX36, KLHL5,
ANOS1, RHEBL1, C19orf12, KITLG, FIGN, PRKAR2A, IER3, GFPT1, UPRT, VPS8, CHST1, OLFM1, GALNT18, AREL1, AKAP5, OPRM1, BTRC, COA8, B3GNT3, BBS7, CPNE4, DNAH14, SH3GLB1, RAB10, KRAS,
TPM1, PANK3, LOC649294, ANKRD13D, SYNJ1, REV3L, SH2D5, USP6, CRYBG2, PFKL, CNKSR3, CLASP2, EPHA1, LRRC40, LOC653602, USP32, GNG2, CCDC148, DDHD2, DENND1B, MGC12916, SFXN3, RPS6KC1, MRPS31, MYOT,
KLHL13, TC2N, SPIN3, FNDC11, ICMT-DT, LOC100132062, NUDT11, FZD10-AS1, YWHAQ, TANC1, UBE2A, GBA2, SLC25A15, DUSP6, NAGS, NSD2, TRAPPC10, OLA1, LHX9, FRY, R3HDM1, PLA2G12A, EPHB3, NAMPT, GNL2,
TRIM2, GBX2, SDC3, KCMF1, ZNF772, SMPD3, EPB41L4B, IGSF21, GGTA1P, DNAJC6, SMARCA1, FAM13B, TRIP12, TFCP2, PURG, DPP10, SRSF12, CASK, TBC1D12, ARF4, SNRNP35, GALR1, NETO2, AP4S1, RAB6A,
DLGAP1, WLS, WASF1, PRKCD, SLC9A6, GOLGA1, FGF19, PKDCC, ELFN1, PPP2CA, TCF7L2, OTULINL, SELENOI, ABCB10, RAB3C, FAM20C, MACIR, GIT2, OR10P1, MROH8, DNAH1, VPS53, C1orf53, NR2F6, PRRG4,
MMAB, NXPH1, RGS19, NAPB, LACTB, FCRL2, FAM219B, CRTAC1, DR1, ADAR, AGFG1, SNAP91, TENT4B, SCAPER, ABLIM1, CD47, COPRS, BAIAP2L1, CMPK2, LOC387820, CTNNBIP1, SBF2, ZFAND4, TCP11L2, EIF2AK4,
RNF145, QRFPR, FNTA, ATP5F1E, RHOXF2, ABR, PPP2CB, EIF4G2, FKBP1B, NKD1, DSTYK, ENDOV, PRR16, MATN3, RGS16, PROX1, MYBPC2, STARD3NL, SLC25A17, C20orf204, AP2B1, KIFAP3, SH3BP5, SYT13, NBDY,
ATP6V1G3, MYL12B, ANKH, KCTD11, METTL15, HSD11B2, ZC2HC1A, UGT1A9, HOXC6, KCNQ3, LINC01011, TXN, SQLE, CCL27, KPNA4, TUFT1, ELMOD3, CCDC112, TPD52, EXOC1, DYNC1LI1, TTC39C, FAAH, CFAP144P1, HMGCS1,
SERINC1, ZNF75D, PCDH10, SPOCK1, FAM184A, B3GALNT1, B3GLCT, COG6, JCAD, PLCG2, RGMB, ZFP28, MINDY3, KCNJ11, PCGF3, ERO1A, SEC24B, MYO1C, PRSS27, HERC1, C2orf69, SESN1, MYO3B, CHST2, PGM2L1,
BTBD6, NUDT10, TMEM184A, FNBP1L, SEC62, RIMS2, TRIM69, MAN2A1, SLC66A3, IKZF4, DPYSL2, CNTN4, CCDC126, RRAGB, NTNG1, TRPM6, HMGCR, SH3BP4, TM2D3, DHRS4-AS1, MTMR2, SCP2, KCNMB3, LYSMD4, PLEKHG5,
CATSPERB, GLRA3, PBX4, SLC25A41, OTUB2, PPIAL4A, NUP50, MZT1, CAPZA3, LTK, GALNT17, NRN1, GNPNAT1, ALKAL1, SANBR, CIT, VSTM2A, OGFRL1, TMEM117, IPO7, SEPHS1P1, TPPP, TEX38, C17orf67, MLLT11,
RAB20, IFFO2, NORAD, C2CD2, ITGB1BP2, GLRB, MAP1LC3B, PPP4R4, ADO, ZNF214, IHH, SS18L1, PDZRN4, SLC37A1, KLF6, USP34, SLC23A2, UBAP1, SEPTIN4, LOC730101, MBP, MSMO1, NAP1L6P, CD55, CHGB,
FAT3, HEBP1, LOC392145, ERC2, ZFP42, DCLK1, TRMT1L, FHIP2A, RSRC1, SLC25A10, FNDC4, SPDYE5, UPP1, STX4, RUNDC3A, VTCN1, KIF17, KIF5C, FCF1, NT5DC2, HACD1, TPMT, INIP, MYO16, ELAPOR2,
NR2F1-AS1, METTL5, CDK8, LOC100128979, GCK, EPHX1, EPHA6, SAMD5, GALNT3, LINC00954, TMC6, CMSS1, ZMYM4, SPDYE1, SPATA20, PIP4K2B, BMPER, GGH, RTL6, IQCH, ATXN7L3B, MATCAP1, LARP1B, CD247, GRK5,
RHOXF2B, TNKS, RAB6C, FAM149B1, SNX17, MTMR9, PRDM4, SNHG11, ULK2, RAB3A, SLC35G2, LIPH, UNC13A, CHMP2B, TMOD3, TAMM41, SMIM10L2B, CMTR1, ZNF320, SETDB2, BLTP1, CYLD, NIPAL3, DTWD2, SLC35A1,
L1CAM, KRT18P65, LOC732272, MAP1B, ORC4, FZD10, RAB6D, GET1, FBXL2, MTERF2, FAM161A, ACYP1, CUL3, PTGIS, GIT1, SPTSSA, CYP4F35P, STX11, PCLO, ARHGEF26, STOML1, RCHY1, AASDHPPT, CLN8, EPHB6,
ADGRF5P2, STARD4, PAX8-AS1, FKBP3, HECTD1, CDR2, STAC, JRKL, USP25, GTF3A, CFAP97, TBC1D9, GTPBP4, KRT18, GZF1, ACSL3, RASSF7, EPCIP, TES, ATXN1, ATG5, ZNF423, SH2B3, GABBR2, MYL11,
KCNJ8, RIOK3, RINT1, CCNYL1, TULP4, PIGA, MYH15, UQCC6, JOSD1, MYLK2, SLC9D1, UBE2E3, FIG4, CLCN5, NCALD, IGHG4, STRN, ZYG11B, FADS3, JAZF1, SLC25A31, WDR86-AS1, SLC36A4, PEX1, LINC02716,
GALNT14, KCTD2, FAM185A, KNG1, ADCY6, SMPDL3B, IHO1, ARPP19, CA10, OPN1SW, DDX41, SLITRK6, YWHAZ, FST, PMS1, KRT18P55, LOC339803, ST6GALNAC5, NQO1, ANK2, MGAT4B, VWC2L, LOC375196, C2orf15, RNF11,
ACTRT3, PPIL1, ANKEF1, C3orf62, FBLN5, SERPINA4, LOC401805, ACRV1, CFAP36, PDE5A, FARP1, ARHGEF12, CTXN3, CCNG1, MTMR7, NME2P1, SMAD2, METTL9, RAB22A, CYP4X1, GDPD5, KCNK17, POTED, ANXA3, MOGAT1,
SEPTIN14, AP1S2, MLN, NIPSNAP3A, PRXL2C, ORAI2, RNF19B, RIMS3, OPTN, SNX15, ARHGEF16, RORA, FAM234B, MTUS2, BCAT2, DYNLT2B, TMEM41B, GRAMD2A, LIMK2, CUL9, GFOD3P, DEAF1, ANKRD20A9P, RAG1, SNTB1,
ZDHHC22, MAPK6, NRIP1, DDI2, CDC27, AARSD1, UBE2E2, HSD17B12, MAPK9, SIK2, RPAP3, MTCH1, FYRD1, DYNC1I2, NME2, HSD11B1L, OPA1, TRAPPC1, FBLIM1, CRH, RETREG1, RAP1GDS1, ZNF470, IRF5, ANKRD20A3P,
BRICD5, KCNJ1, PIGB, LRRC49, SUSD5, FITM2, ZNF696, LOC643201, PLPP1, PARD6B, POTEF, SGIP1, RIT2, SNORD14E, PLA2R1, SYT14, RAB33B, PINK1, MAP1LC3BP1, STAG3L4, PIKFYVE, ABHD2, PLEKHA6, TSPEAR-AS2, ATP6V1H,
RUNDC3B, ZFHX4-AS1, PJA2, SPIN4, SYNDIG1L, CRAT, SNN, PRKRA, PRRT2, C17orf58, LOC643797, NUP153, CNDP1, CALML3, CACNA2D3, ZNG1E, PPY2P, SCN9A, CRY1, PSD2, HOXA11, RBBP4, GLRX3, EGLN2, TUBE1,
LOC100130746, DNAJB4, LMBR1, HINT1, TUBB1, SMIM13, NTAQ1, PTPN3, DBNDD1, OSBPL9, EHD4, TBC1D25, ST3GAL3, CCNL2, RNF125, SEC22C, WDR41, RAI1, KCTD3, PIGP, CPEB2, NOL3, FAM8A1, STARD10, METTL8,
SYT9, RHOXF1, MORF4L1, SNTG1, TLE5, FAM241B, KDM1B, C11orf87, DMPK, ADAP1, PPID, CGGBP1, DNAJC13, DDX4, CD27-AS1, ARL6IP5, ZNF471, UBQLN2, PTP4A3, SLC17A5, KATNAL1, LIN7C, TMEM150C, CACNB1, TRIM67,
SLC16A10, VPS13B, DGKI, LENG9, GFPT2, DONSON, TSPYL1, BAG4, PPP1CB, PRO2012, WDR1, IGFBP1, GRB10, TPM3P9, SMYD2, TMEM14A, LYPLA2, HABP4, ZYG11A, WSB2, PSMC1P4, RGS17, DAPK3, LRRC75A, HSFY1,
VMA22, XPA, SOCS5, KIAA0930, TMEM74B, SEMA4A, TMEM163, RAB15, SERPINB9P1, NEXMIF, SNX4, TP53AIP1, COX11, TMEM65, NET1, GUCY1A1, PPP1R1A, SH3GLB2, INSL5, CCNB3, DNASE1L1, SMIM15, SEC23A, SCN3A, TAPT1,
PIP4K2C, BMS1P1, MTURN, SH3BP5L, MIIP, INPP5A, TOM1L1, GRB14, TMSB4Y, ATP8A1, CSNK1G3, PPM1N, SMAP1, PPP3CB, QTGAL, DOLK, SLC66A1LP, CNBD2, INHBB, MTRF1L, SHISAL1, EEA1, LRFN5, CDK10, ZFP90,
SNTN, BCL3, SLC50A1, TRUB1, FBXW2, CHSY1, ZDHHC13, BCAT1, NIBAN3, MAP4K3, PPY, CLK4, PRORP, CERS3, FAM95C, SLC2A3P1, KLHDC8A, GRM4, ATP1B3, DKK3, PPP1R13B, ZYX, TAS1R1, LRRC8E, LRRC66,
GNAS, MSMB, SCMH1, OSGIN2, NAALADL1, ADAMTS6, KLHDC4, LRRN1, GZMK, SECISBP2L, WWC1, OSBPL11, UBE2D1, NT5DC3, C5orf52, ATP6V0E2-AS1, PNLIPRP2, VMO1, DUS4L, CDS2, SLC38A4, RIMS1, TAS2R19, BFSP1, SORCS2,
ACAT2, ZNF853, STMN1, PSD, RGPD4-DT, ENTPD6, LY6H, RNF32, NT5C3B, CLYBL, MEF2A, NCK1, SLC11A2, NDUFAF1, CASP8AP2, MBD4, MAP3K9, SPTSSB, NEGR1, ARG2, SLC7A9, ZCCHC12, STMN4, DMKN, PCTP,
MRI1, KLRB1, EMB, COL23A1, PAK6, DKK2, PAFAH1B1, BMAL1, LOC344967, LOC391722, CLCN2, CD83, TARS1, TUSC3, TSC22D3, SMC6, TECPR2, RNF144A, KCNK10, DDX1, FBXL15, IFNGR2, PTPRF, YBX1, C8G,
ZFP69, AHNAK2, ASCL4, RAP1B, SPRYD7, A4GNT, KTN1-AS1, ALG10B, TNIP3, RAD9B, ZNF765, STRADB, SACS, ENHO, CCDC24, TMEM232, AGAP9, GSKIP, SYNE3, ARHGEF7, TRABD2A, LOC100129361, TRH, SPIDR, KY,
CCNC, VDAC1, P2RX5, MTSS1, AMACR, USP14, CDKN2D, YIPF5, SLC30A9, GRK2, DCAF6, NBL1, SOD2, SHOC2, PRR19, DUSP16, IDS, CDC37, PCCA, PRMT6, SERPINC1, LSM11, SIRT3, USP31, RAD21,
FAXC, PPP3CC, NOL4L, LOC148413, ZCCHC18, ACTR3, TSPAN2, AZI2, ANKRD13C, PPCS, GPR180, CTNS, CGRRF1, SULT1C3, KLHL18, NXPE3, PRPS2, LRRC75B, NLGN4X, MAST3, TPD52L1, CALB2, CPSF7, PGRMC1, ATP1B1,
CEBPB, PSMA8, H2BW4P, GPATCH2, CCDC82, GNA14, USP24, RSPO4, SLC25A12, CCDC62, NTAN1, SLC16A4, FAM114A1, LRRIQ3, BTBD7, LOC100128398, LIG4, VPS37A, RTN2, FAM238C, SPAG7, SLC2A11, CYFIP2, CXorf58, KIAA0753,
JHY, MCF2L2, LNPK, CYP46A1, TBC1D8, PKIA, KCTD4, LINC01098, LOC100129781, TREH, RGS1, PRKAB2, ESRP1, NCS1, ETNK2, ANKRD27, TSPAN17, RNF170, TTC9, GPRIN3, SEPHS2, ZFHX3, VDAC1P1, CEP170B, CCP110,
ANO2, UGP2, SCG3, GPCPD1, CPNE7, CRYBA2, GOLGA7B, FUT8, LARS2, SNCA, FBXO36, HSBP1, CIMIP6, ARL6, PLA2G4E, RAB18, PARM1, PARVB, PIK3R3, CCDC92, AACS, ERG28, STX12, CLRN1, EXOC3-AS1,
UBAP2, ZNF446, PPP1R18, SAXO2, ATP6V1C1, C17orf75, ZFP91, PLEKHB1, M1AP, CELF4, TRPM8, LOC100131510, MAGIX, TOP6BL, AFF2, TBC1D19, BLOC1S2, ZFYVE21, PRICKLE4, COMMD1, SUB1, FETUB, MCMDC2, DNAI4, LRRC37BP1,
ARMC8, GPR18, MARCHF7, LGI4, MGAT5B, RNF175, POLD2, AKTIP, ADAMTSL1, KIF2A, CXCR1, UGT3A1, ZNF808, FMNL1, HEBP2, MYL7, C4orf33, KLLN, LRRC73, HOOK1, ATAD1, SPATA31C1, PPP2R2D, GRIA4, RHOBTB2,
PRIMA1, ARMC9, CAPS2, LIPI, GNS, MYOM2, TRIB3, TRIM26, SLC35C1, BDNF, RAD23B, RTP1, TRIM68, GK, MXRA5, STRADA, ZNF18, LURAP1L, LINC00342, ELP1, CRIP2, FERRY3, PDP2, PHYH, SLC75A1,
CARMIL2, PYY, MED4, IL22RA1, MGAT4C, CREBZF, TPRG1L, TBC1D10A, GSPT1, ABI1, REG1A, LYSMD2, POTEE, KLHL36, STYX, ZFR, IZUMO1, SIRT1, PDK1, SFT2D1, SIL1, MAN1C1, ZNF542P, NOL7, ULK4P3,
ZNF731P, NEFL, SLC39A10, AAGAB, CDKN1C, ANKRD18A, LOC644852, MAGI1, MAP2K4, ZBED8, CARS2, BEST1, ADAM19, DNAJB2, TMEM52, NUDT2, MAN2A2, TMEFF1, NQO2, SPMIP4, CLSTN2, GLT1D1, SP140, PLPPR1, LINC00310,
KIFC2, LINC00207, ERCC8, INTS9, RNASE13, NF2, KLHL42, THAP8, WNT1, ZSCAN4, CFAP61, SPIN1, SH2D3A, CTNNA2, ZBTB8B, FAM120A2P, PTPN20, MAPT, LOC401052, PCSK7, ME3, ANKRD12, SRD5A1, FHL3, PALM2AKAP2,
ZNF502, LTN1, OC90, PPM1J, UCHL5, ZFP2, C16orf82, TMSB15A, VDAC3, PEDS1, CLTC, TMEM242, KIF6, HPGD, AGL, RALB, PTPRN, DPYS, CLTCL1, TUBB8, PGP, DPF1, CDR2L, CDC42, PAQR8,
PIK3CD, TRAM1L1, RAPGEF6, IRF3, SHOX2, PIP5KL1, BBS10, TUBB2A, DMD, SLC45A1, L3MBTL1, MTX2, TLCD3B, LGALSL, OR2K2, PTPN9, APBA1, SPTA1, DRC9, COMMD8, KRTAP3-1, B3GALT4, PDE10A, C11orf24, VOPP1,
SPINT2, KCNH5, RASSF2, VPS37D, SBSN, ZNF436, MVK, AHCTF1, COMTD1, CARM1, BICD2, ACLY, PITHD1, CFAP91, ENTREP3, MARS1, BCL2A1, SPG11, SYN2, LTV1, TPM3, PPP1R21, PRPF39, MAGEC2, MEGF9,
CIBAR1P2, THAP7-AS1, CATSPERZ, PLAAT2, ANKMY1, THOC7, MARCHF9, RWDD3, CASD1, KLHL2, KLRF1, FLRT1, TASOR2, RABEP1, TSGA10IP, KIF21B, FOXN3-AS1, ARL4A, GOLM2, TRPC1, PFKP, WNK3, NRDE2, STK25, BEX4,
TLN2, WDR83, TCERG1L, ACER3, SEPTIN12, CHKA, ANKRD7, HOMER2, CHL1, GPR160, TMOD2, PLAC1, CCBE1, PYCR1, DCBLD1, PREP, CTNNB1, LOC150519, UBE2M, ATP5IF1, KCTD10, TP53I3, MATN1, LGALS13, MCF2,
ECHDC1, SLC25A52, KRABD2, CROCC, UEVLD, SPTLC2, ODF2, POU2F1, LOC728392, PTBP3, MARCHF11, MID2, OR2L2, STYK1, SH3D19, RPS6KA2, ST6GAL2, PARP8, SLC30A10, B3GAT1, COMMD7, DORIP1, ELAVL4, SKP1, TMEM92,
TP53BP1, CYRIB, DPYSL3, IAH1, HAUS2, MPHOSPH8, SLMAP, CUL2, FSD1, ZIC4, CD200, UHRF2, CDHR2, LIN7A, CAPN1, GGN, SSH3, ECPAS, NCOR1, HEATR5B, SLC25A32, TMEFF2, DNAJC25, BMPR2, STAT5B,
NPL, LNX2, SDHAF4, PPIP5K2, ACSL1, ATG4C, CCM2, LSMEM1, DCAF17, RAD17, TRIT1, AKAP6, HIF1A, NIPSNAP1, PDZRN3, CCZ1B, DOHH, OOEP, ZBTB4, IMPA1, PEX11B, MSANTD2, DSG2, TRAPPC11, KCND2,
CLVS1, LOC440084, ATP5MC3, RAB6B, SCOC, AMMECR1L, NLGN3, TSR3, SCAI, SERPINB3, C9orf43, CHORDC1, RP9P, FSTL4, SLC68A1, COMMD9, PHF1, CCNJ, STS, LRFN1, SEC23IP, PGAM2, ARSJ, CAMK2N1, ALDH1B1,
RCOR1, CPNE9, MYO1B, DUSP12, SAMD15, HSD17B7P2, NELFB, COL18A1, GRIN3A, LRRC36, UBE2K, DROSHA, TSPAN15, SAMD12, COPS4, NRXN2, PSMG3, KRT27, LOC642441, UBA3, CA13, SIKE1, VPS41, PPP1R12A, DCK,
SLC41A2, WDR44, NSUN7, RALGDS, SLFN5, NISCH, SLC4A10, KCNK2, SFI1, BMAL2, CHD5, AKAP19, DNM1L, VCPKMT, FRAS1, TXNDC5, REPS1, MAGEF1, PLEKHA7, HRAS, PPP4R1, PFN2, ARLN, ATP5MK, EID2B,
RAD52, RAB11FIP4, PAK5, SLC1A4, TINCR, COX18, EPS15, PLAC8L1, SCN8A, ISYNA1, PDXDC2P, C1D, SMCO2, WNT10B, RAB5A, NRAS, ZNF254, TOX3, GRM7, MREG, CDH6, ICA1, TRIM37, TMEM64, PARP6,
ENTPD2, HERC2, FOXD4L4, RAB11A, PPOX, JPT1, SEMA4F, SYAP1, WDR45B, UBE2W, ACTG1, MOB1B, AFF4, SLC27A4, PNCK, TCN2, AP4E1, CETP, ZNF735, LRRC28, MAP3K4, ZNF521, TBC1D16, ZNF713, SLC22A3,
ZCCHC17, APAF1, PARD3, ANAPC1P1, SLC29A3, RFK, PABPC4, CCDC122, FBXW12, CCDC184, FAR2, ADAT1, DRC4, NCOA7, VSX2, PSMC1P9, TMEM215, SRPK2, KBTBD6, FAM91A1, NBPF1, RCN3, ANKIB1, SUDS3, ITPR3,
SNRPN, FNIP2, PRKAR1A, SLC25A51P1, PROCA1, SCGB1D4, FJX1, FBXO16, CREB3L3, CHAC1, TMEM182, LRSAM1, KRTDAP, FLOT1, ATG12, STAG3, CUTALP, PLAAT3, TMOD4, FLCN, HLF, CDNF, EPPK1, DEMA1, CMAS,
GRM6, FIGNL2, PRMT2, AKAP12, PSMC6, EDEM3, NDN, SETD9, ADRA1B, CCPG1, TAS2R43, UBE2Z, CDK12, GNLY, RRN3P2, LHX2, PERP, FBXO31, APBB1, C14orf132, NAA40, AP1G1, SLC19A3, CPOX, IL17RD,
SYT3, CRYBB2P1, HPRT1, PPP2R3C, PLPP2, HRK, C6orf52, MTHFD2, ASB12, APOBEC3A, ZBED5, MAEL, NDFIP1, SC5D, TUBG2, TBCD, PCDHA3, KDM6A, DNAL1, MAP3K21, RFLNA, RND2, ATG16L2, PSMC1, SEL1L3,
PDZK1, NRBP2, WTIP, GMPPA, ANGPTL5, ERGIC1, CENPS, SLC71A1, YPEL1, COMMD6, LINC00305, MPZL2, LINC00926, COLEC11, HCCS, KAZALD1, HTRA2, ZNF835, BRCC3, ALG6, MAL2, STMP1, NLN, PGBD4, CLMP,
CHI3L2, WNT4, LOC100131170, CICP22, LOC494141, NGB, SAMD14, RNF6, SLC25A14, CCNA1, KCNA4, IGFBP6, RIC3, TMEM267, AIG1, LGMN, BRMS1L, LOC100134173, TM9SF2, ZIC5, TUBA1A, CDKAL1, ABHD12B, HENMT1, TMEM165,
ARV1, INSIG2, ZFAND6, ZMYND11, CTTNBP2NL, SLC35B3, DYNLT3, MFSD11, SPOPL, RPGRIP1L, CLECL1, CYB561A3, PLXDC2, SCRN3, TMEM116, MEAF6
